PUM1 (Homo sapiens): relations recorded in MSigDB transcription factor motif sets

PUM1 has its expression controlled by ELF1; ETS2; ETV4; FOXM1; FOXO4; KLF12; PTF1A; RFX1; SOX5; SOX9; SP1; SRY; STAT6; TFDP1; YY1.